# female somatic sex determination

Organism: Mus musculus
Source: Gene Ontology annotations
Aspect: biological process
Evidence codes: IMP mutant phenotype

The determination of sex and sexual phenotypes in a female organism's soma.

Genes annotated directly (1):
- Foxl2 (forkhead box L2): acts upstream of or within, IMP PMID:15944199

Identifier: GO:0019101
Parent terms: is a somatic sex determination; is a female sex determination
